# positive regulation of reactive oxygen species metabolic process

Organism: Mus musculus
Source: miEAA, miRPathDB GO Biological process mature

microRNAs (2):
mmu-miR-133b-3p, mmu-miR-2861
